Organism: Mus musculus
Source: Alliance of Genome Resources disease annotations
Evidence codes: IEA electronic annotation

Associated genes (1):
- Actn2 (actinin alpha 2): implicated via orthology, IEA based on ACTN2 (Hsa)

Disease: dilated cardiomyopathy 1AA
A dilated cardiomyopathy that has material basis in mutation in the ACTN2 gene on chromosome 1q43.
Identifier: DOID:0110428
Synonyms: CARDIOMYOPATHY, DILATED, 1AA, WITH OR WITHOUT LEFT VENTRICULAR NONCOMPACTION; CMD1AA
Parent terms: is a autosomal dominant disease; is a dilated cardiomyopathy
